Malignant neoplasm of testis
Homo sapiens, DisGeNET, curated associations

UMLS: C0153594
Class: Neoplastic Process

Associated genes (7):
- KITLG (KIT ligand): score 0.43; CTD; 2 papers
- STK11 (serine/threonine kinase 11): score 0.41; CGI; 0 papers
- DMRT1 (doublesex and mab-3 related transcription factor 1): score 0.40; CTD; 1 papers
- ERCC1 (ERCC excision repair 1, endonuclease non-catalytic subunit): score 0.31; CTD; 1 papers
- ERCC4 (ERCC excision repair 4, endonuclease catalytic subunit): score 0.31; CTD; 1 papers
- BAP1 (BRCA1 associated deubiquitinase 1): score 0.30; CTD; 1 papers
- ATF7IP (activating transcription factor 7 interacting protein): score 0.30; CTD; 1 papers
